# Natural killer cell, Undefined, Glioblastoma

Organism: Homo sapiens
Source: CellMarker 2.0
Tissue: Undefined
Condition: Glioblastoma

Marker genes (1):
- IOT-10: experiment (PMID 2540292)

Cell Ontology: CL:0000623
Papers: Presence and significance of NK cells in glioblastomas. Journal of neurosurgery 1989 (PMID 2540292)
